Organism: Homo sapiens
Source: ChEA3 tissue library, hematopoietic
Content: genes co-expressed with the factor in samples of this tissue

Co-expressed genes (300):
TMSB10, LSP1, PARP10, IRF8, TAP1, HLA-DRB1, HLA-C, MX1, HCK, HLA-A, CYTH4, HLA-DPA1, TRAF1, HLA-DQB1, IL4I1, CCR7, HLA-B, PREX1, XXBAC-BPG246D15.9, ARHGAP45, FBXW5, TMSB4X, IDO1, CTSH, CD86,
SYNGR2, UNC93B1, CD274, CYBA, CD83, DBNL, ADAMDEC1, IL10RA, PACSIN1, STAT1, CFB, IFI30, CCL22, MMP12, AC013264.1, DUSP5, SLC15A3, RPS6KA4, ANXA6, NAPSB, COXFA4L3, TYMP, RNASET2, TCIRG1, MYO1G,
THEMIS2, RASSF4, GBP1, HELZ2, GSN, EBI3, HLA-H, RNF213, CCL19, PTPN1, IRF1, ARPC1B, RGS19, LFNG, CXCL16, ARHGAP4, TNFRSF1B, CYRIA, PIM3, SCO2, CRLF2, NADK, ITGB2, SERPINB7, OAZ1,
MMP7, LAP3, RELT, CYTIP, TYROBP, UBD, CFP, CYTH1, JUNB, ISG15, MGAT1, SUN2, CORO1A, TRADD, PLEKHO1, LAMP3, PLXNB2, GSDMD, WARS1, IL23A, ITM2C, CST3, DHX58, SIGLEC9, STX11,
PILRA, SH3KBP1, HLA-E, CXCL5, LAD1, EFHD2, ZBED2, MSC, CRIP1, MVP, OGFR, LILRA3, PLD4, SEPTIN9, SIGLEC1, ADORA2A, NINJ1, SBNO2, STAT6, LIMD2, CCL7, MPEG1, PLAC8, SQSTM1, CD80,
AHR, RASAL3, ARHGAP30, IRF9, CIMAP1B, IKBKG, GNAI2, CD1E, TAP2, RNH1, ADAM8, CORO1B, LILRB4, NFKBIZ, RAPGEF1, TYK2, MYL6, PSAP, HLA-DRB3, GPX1, TICAM2, RNF166, GMIP, MAPK8IP3, ZBTB32,
ARHGEF1, RAMP1, B2M, GPR183, LMF2, PPP6R2, HLA-DQA2, CEBPD, CXCL13, PFKL, OASL, TNFRSF14, SAMHD1, VSIR, TMSB4XP4, FCER1G, OAS2, CD1C, IL1B, CD53, IL13RA1, INSM1, ADAM19, NFKBIA, ITM2B,
ARAP1, SLAMF8, AMDHD2, S100A11, CSNK1G2, AF165138.7, ARHGAP27, SERPINA1, EHD1, TP53I13, ABHD12, DOCK2, ABHD17A, USF2, MTCH1, TMEM176A, NCF2, FLNA, RALY, CCL3, SLC38A10, FCGR1BP, AHNAK, ADPRH, TNFRSF18,
FMNL3, ACADVL, RGS2, PPP1R9B, FCGR1A, CSK, RP4-583P15.15, UBC, CIITA, ATP6AP1, WDR81, RNASE6, IMPDH1, EHBP1L1, ACP5, EGLN2, FGD2, ARID5A, PNPLA6, SAMD9L, CTSS, CFL1, GPAT4, CNPY3, BIRC3,
ZBTB7B, PTGER4, HLA-DRB4, FLII, AL513122.2, CICP14, TNFAIP3, ABCD1, RAB31, CCL8, LORICRIN, CMKLR1, TXN, EPSTI1, TXNIP, SASH3, ARRB2, SH2B2, MYO1F, IER2, OAS1, TBCB, HLA-DPB1, CXCL1, IGFLR1,
CDKN1B, RNF130, SGSM3, TMEM259, PLCG2, ETV3L, HCLS1, LILRB1, MMP19, OS9, RHOT2, FGL2, AOAH, FCN1, DOK2, TMC6, FTH1, TMEM176B, TSSC4, PTPRO, NAPRT, COTL1, POR, CLCN7, SLC3A2,
LIME1, NEURL4, GRK2, CCL2, RAB11FIP1, FGR, CBR3, LGALS1, HAPLN3, CDKN1A, TWF2, DGKZ, MAN2B1, PYCARD, TSC22D4, CIC, KLF6, ATP5F1EP2, SAMSN1, MAN1A1, VMO1, LRCH4, RASGRP2, CARD11, SOCS3

Transcription factor: IRF7 (interferon regulatory factor 7)
